# leukocyte adhesive activation

Organism: Mus musculus
Source: Gene Ontology annotations
Aspect: biological process
Evidence codes: IMP mutant phenotype

The activation of loosely bound or rolling leukocytes by signals displayed on blood vessel endothelial cells, which is typically the second step in cellular extravasation.

Genes annotated directly (1):
- Selplg (selectin, platelet (p-selectin) ligand): involved in, IMP PMID:17632516

Identifier: GO:0050902
Synonyms: leukocyte adhesive triggering
Parent terms: is a leukocyte activation; part of cellular extravasation
